anatomical line
Danio rerio, ZFIN single-gene phenotypes, by affected structure or process

Non-material anatomical entity of one dimension, which forms a boundary of an anatomical surface or is a modulation of an anatomical surface.

Identifier: ZFA:0001689
Parent terms: is a independent continuant; is a zebrafish anatomical entity
Child terms with annotated genes: midbrain hindbrain boundary (203); telencephalon diencephalon boundary (1); zona limitans intrathalamica (5); forebrain midbrain boundary (6); midbrain hindbrain boundary neural plate (4); midbrain hindbrain boundary neural keel (9); midbrain hindbrain boundary neural rod (4); midbrain hindbrain boundary neural tube (2)
Aspect: zebrafish anatomy

Genes whose perturbation gives this phenotype (1):
- gpc4 (glypican 4): (increased amount) gpc4<fr6/fr6>; ha01Tg ZDB-PUB-180808-6

Further genes annotated to more specific terms (219):
adcyap1a, adcyap1b, agrn, aldh1a3, amer1, ap1g1, ap1g2, ap1m1, ap1m3, apc, atp1a1a.1, atp5po, atp7a, awa, axin1, brd2a, bysl, c1ql4l, ca8, calm1a, camk2n2a, cav1, cd248b, cdc42se1, cdh2,
cdk10, cdx1b, cenpw, cep290, chac1, cnbpa, cnnm2a, cnnm2b, coasy, copb2, cops6, csrnp1b, ctnnb2, cyld, ddx18, ddx55, def6a, dhx16, dicer1, dmxl2, dre-mir-148, ect2, eed, eif2b3, epdr1,
esco2, esf1, ewsr1a, ewsr1b, exi, ezh1, ezh2, f2, fbl, fcsk, fgf16, fgf22, fgf8a, fkrp, fmr1, foxl1, foxl2a, gabra2a, gbx1, gnl2, gnl3, gnl3l, gpr101, grhl2b, grhl3,
h2az2b, heatr1, hoxb1a, hoxb1b, hsbp1b, hspa8, id3, ids, insra, iqcb1, irx1b, lama1, lamb1a, lamc1, LOC101883808, lrp5, macroh2a2, marchf5, mcm5, med12, med13b, mgaa, mgo, mib1, mir125b-1,
mob4, mthfd1l, mur, myh10, myh9a, myh9b, ncapg2, nfia, nifk, nin, nkap, nog1, nol10, nolc1, nop10, nop14, nop58, nr0b1, nr2f1a, nucleolin, ocrl, ogg1, olfm2a, opa1, pabpc1a,
pafah1b1b, pals1a, pank2, pax2a, pax8, pbx4, pcdh19, pcsk9, pgap3, pnpla6, pnpo, polr1a, polr1c, polr1d, pou5f3, ppp1r12a, prmt8b, psenen, psmd6, ptk2ab, rars2, rerea, rfc2, rfc5, rnf152,
rnf2, rp2, rpgra, rpl11, rpl12, rpl13, rpl14, rpl19, rpl28, rpl3, rpl35, rpl35a, rpl36a, rpl38, rpl5a, rpl6, rpl9, rplp0, rplp1, rplp2b, rps11, rps15, rps15a, rps19, rps29,
rps3, rps3a, rps7, rps8a, rpsa, rrp1, sema4d, sfpq, shank3a, shha, slbp, slc16a2, slc25a46, slc2a1a, slc7a6os, smg7, smo, snord118a, snord26, spg11, syn3, syngap1b, tcf7l1b, tfpi2, trappc11,
trim69, tsc22d3, tsen54, txnb, u2af1, uhrf1, unm_zf627, utp11, utp15, vwc2, vwc2l, wdr46, wdr75, wls, wnt11f2, wnt5b, zgc:112052, znf143b, zon
